increased cell population proliferation in antero-dorsal region
Xenopus laevis, Xenbase phenotype annotations

An increased occurrence of cell population proliferation in antero-dorsal region.

Identifier: XPO:0136523

Genes whose perturbation gives this phenotype (2):
- lifr.S (LIF receptor subunit alpha S homeolog): mRNA injection PMID:30578761
- lifr.L (LIF receptor subunit alpha L homeolog): mRNA injection PMID:30578761
